Organism: Homo sapiens
Source: Harmonizome dataset Pathway Commons Protein-Protein Interactions
Set type: interacting protein
Association: protein-protein associations from low-throughput or high-throughput protein-protein interaction data
Measurement: association by data aggregation

Genes (16):
ATXN1 SRF HTT UBC EP300 APP TAF7 SAE1 STK11 SUMO2 UBA2 TP63 COP1 SMAD2 HOXD4 SUMO1

Gene set: ETV4
ets variant 4.  (NCBI Entrez Gene Database, 2118)
Link: http://www.ncbi.nlm.nih.gov/gene/2118
